Organism: Homo sapiens
Source: Harmonizome dataset TargetScan Predicted Conserved microRNA Targets
Set type: microRNA
Association: target gene-microRNA associations predicted using conserved miRNA seed sequences
Measurement: association by computational motif search

Genes (129):
- TRAPPC13 (trafficking protein particle complex subunit 13)
- IPO11 (importin 11)
- REST (RE1 silencing transcription factor)
- N4BP2 (NEDD4 binding protein 2)
- SMC2 (structural maintenance of chromosomes 2)
- MED13 (mediator complex subunit 13)
- TOP1 (DNA topoisomerase I)
- OCIAD1 (OCIA domain containing 1)
- TET3 (tet methylcytosine dioxygenase 3)
- NMT1 (N-myristoyltransferase 1)
- TMEM248 (transmembrane protein 248)
- CAV1 (caveolin 1)
- TMPO (thymopoietin)
- CTNNB1 (catenin beta 1)
- CCNJ (cyclin J)
- ASB7 (ankyrin repeat and SOCS box containing 7)
- GMFB (glia maturation factor beta)
- ACTR8 (actin related protein 8)
- PPM1A (protein phosphatase, Mg2+/Mn2+ dependent 1A)
- FOXO1 (forkhead box O1)
- DCAF10 (DDB1 and CUL4 associated factor 10)
- HOXC8 (homeobox C8)
- SRSF10 (serine and arginine rich splicing factor 10)
- STX17 (syntaxin 17)
- MOCS1 (molybdenum cofactor synthesis 1)
- TCF21 (transcription factor 21)
- VXN (vexin)
- EPB41L1 (erythrocyte membrane protein band 4.1 like 1)
- COL4A1 (collagen type IV alpha 1 chain)
- RIMS2 (regulating synaptic membrane exocytosis 2)
- RNF170 (ring finger protein 170)
- XKR7 (XK related 7)
- ARHGAP29 (Rho GTPase activating protein 29)
- JMJD6 (jumonji domain containing 6, arginine demethylase and lysine hydroxylase)
- MEIS1 (Meis homeobox 1)
- FOXA1 (forkhead box A1)
- MXD1 (MAX dimerization protein 1)
- SH2D2A (SH2 domain containing 2A)
- SLC2A13 (solute carrier family 2 member 13)
- FBXL20 (F-box and leucine rich repeat protein 20)
- QSER1 (glutamine and serine rich 1)
- UTP14C (UTP14C small subunit processome component)
- GRIA2 (glutamate ionotropic receptor AMPA type subunit 2)
- MBD6 (methyl-CpG binding domain protein 6)
- MED26 (mediator complex subunit 26)
- ADAMTS1 (ADAM metallopeptidase with thrombospondin type 1 motif 1)
- MITF (melanocyte inducing transcription factor)
- ITCH (itchy E3 ubiquitin protein ligase)
- LDHAL6A (lactate dehydrogenase A like 6A)
- FAF2 (Fas associated factor family member 2)
- WSCD2 (WSC domain sialate O sulfotransferase 2)
- DCLK1 (doublecortin like kinase 1)
- HNRNPDL (heterogeneous nuclear ribonucleoprotein D like)
- ENAH (ENAH actin regulator)
- GPR173 (G protein-coupled receptor 173)
- KCTD10 (potassium channel tetramerization domain containing 10)
- TAOK1 (TAO kinase 1)
- SMCO4 (single-pass membrane protein with coiled-coil domains 4)
- ATRN (attractin)
- HEXIM1 (HEXIM P-TEFb complex subunit 1)
- SMARCE1 (SWI/SNF related BAF chromatin remodeling complex subunit E1)
- LRRC4 (leucine rich repeat containing 4)
- RIC8A (RIC8 guanine nucleotide exchange factor A)
- GABRB2 (gamma-aminobutyric acid type A receptor subunit beta2)
- OTULIN (OTU deubiquitinase with linear linkage specificity)
- SAR1A (secretion associated Ras related GTPase 1A)
- HARS1 (histidyl-tRNA synthetase 1)
- CISD3 (CDGSH iron sulfur domain 3)
- AMMECR1L (AMMECR1 like)
- CBFA2T3 (CBFA2/RUNX1 partner transcriptional co-repressor 3)
- MTMR3 (myotubularin related protein 3)
- APPBP2 (amyloid beta precursor protein binding protein 2)
- COQ10B (coenzyme Q10B)
- SETBP1 (SET binding protein 1)
- HMG20A (high mobility group 20A)
- CIT (citron rho-interacting serine/threonine kinase)
- ABHD4 (abhydrolase domain containing 4, N-acyl phospholipase B)
- VAMP4 (vesicle associated membrane protein 4)
- COL1A1 (collagen type I alpha 1 chain)
- ZNF219 (zinc finger protein 219)
- YES1 (YES proto-oncogene 1, Src family tyrosine kinase)
- SYNPO2 (synaptopodin 2)
- EFNB2 (ephrin B2)
- WWTR1 (WW domain containing transcription regulator 1)
- LSAMP (limbic system associated membrane protein)
- SLC5A12 (solute carrier family 5 member 12)
- TMEM50A (transmembrane protein 50A)
- SP1 (Sp1 transcription factor)
- TACSTD2 (tumor associated calcium signal transducer 2)
- GABRB1 (gamma-aminobutyric acid type A receptor subunit beta1)
- ELMO1 (engulfment and cell motility 1)
- LDLRAD3 (low density lipoprotein receptor class A domain containing 3)
- RNF103-CHMP3 (RNF103-CHMP3 readthrough)
- FREM2 (FRAS1 related extracellular matrix 2)
- CHMP3 (charged multivesicular body protein 3)
- RTL9 (retrotransposon Gag like 9)
- BBX (BBX high mobility group box domain containing)
- CHD6 (chromodomain helicase DNA binding protein 6)
- KLF13 (KLF transcription factor 13)
- TIMP2 (TIMP metallopeptidase inhibitor 2)
- IRX2 (iroquois homeobox 2)
- PIK3C2A (phosphatidylinositol-4-phosphate 3-kinase catalytic subunit type 2 alpha)
- EFR3B (EFR3 homolog B)
- SH2D1A (SH2 domain containing 1A)
- APBA1 (amyloid beta precursor protein binding family A member 1)
- FAM222B (family with sequence similarity 222 member B)
- FAT2 (FAT atypical cadherin 2)
- ORC4 (origin recognition complex subunit 4)
- ZFHX3 (zinc finger homeobox 3)
- RANBP10 (RAN binding protein 10)
- ZCCHC14 (zinc finger CCHC-type containing 14)
- SCN2B (sodium voltage-gated channel beta subunit 2)
- LRRC19 (leucine rich repeat containing 19)
- CREBRF (CREB3 regulatory factor)
- IPCEF1 (interaction protein for cytohesin exchange factors 1)
- TMEM181 (transmembrane protein 181)
- SACM1L (SAC1 like phosphatidylinositide phosphatase)
- PPP1R9A (protein phosphatase 1 regulatory subunit 9A)
- CACNA2D2 (calcium voltage-gated channel auxiliary subunit alpha2delta 2)
- HDLBP (high density lipoprotein binding protein)
- PLAA (phospholipase A2 activating protein)
- SIK1 (salt inducible kinase 1)
- NUS1 (NUS1 dehydrodolichyl diphosphate synthase subunit)
- PCDH19 (protocadherin 19)
- ANKRD13C (ankyrin repeat domain 13C)
- SUV39H1 (SUV39H1 histone lysine methyltransferase)
- PCGF3 (polycomb group ring finger 3)
- CHTF8 (chromosome transmission fidelity factor 8)
- GNL1 (G protein nucleolar 1)

Gene list: hsa-miR-4776-5p
Link: http://www.targetscan.org/cgi-bin/targetscan/vert_70/targetscan.cgi?mirg=hsa-miR-4776-5p
